Gene set: rRNA pseudouridine synthesis
Species: Homo sapiens
Database: Harmonizome dataset GO Biological Process Annotations 2023
Description: The intramolecular conversion of uridine to pseudouridine in an rRNA molecule. (Gene Ontology, GO_0031118)
Link: http://amigo.geneontology.org/amigo/term/GO_0031118
Set type: biological process
Association: gene-biological process associations from curated gene annotations
Measurement: association by literature curation

Genes (8):
CNGB1, DKC1, NHP2, NOP10, RPUSD1, RPUSD2, TNIP1, TSR3
